# Tibialis anterior muscle atrophy

Organism: Homo sapiens
Source: Human Phenotype Ontology gene annotations

Wasting of the tibialis anterior muscle.

Genes with this phenotype in their diseases (5):
- DYSF (dysferlin): Miyoshi myopathy (ORPHA:45448, frequent)
- MTRFR (mitochondrial translation release factor in rescue): hereditary spastic paraplegia 55 (OMIM:615035, 1/1)
- MYH7 (myosin heavy chain 7): MYH7-related skeletal myopathy (OMIM:160500, 1/1)
- RYR1 (ryanodine receptor 1): Congenital multicore myopathy with external ophthalmoplegia (ORPHA:98905, occasional)
- TTN (titin): tibial muscular dystrophy (OMIM:600334, 71/71)

Identifier: HP:0011399
Synonyms: Sharp shin sign; Tibialis anterior amyotrophy; Tibialis muscle degeneration
Parent terms: is a Distal lower limb amyotrophy
